GO term: stereocilium base
Species: Rattus norvegicus
Database: Gene Ontology annotations
Description: The tapered base of the stereocilium adjacent to where it joins the hair cell body. This region contains a rootlet comprised of bundled actin filaments which spans the joint and stabilizes the stereocilium.
Identifier: GO:0120044
Synonyms: stereocilium taper
Parent terms: is a cellular anatomical structure; part of stereocilium
Aspect: cellular component
Evidence codes: IBA biological aspect of ancestor; IDA direct assay; IEA electronic annotation; ISO sequence orthology; ISS sequence or structural similarity

Genes annotated directly (8):
- Myo7a (myosin VIIA): located in, ISO
- Ptprq (protein tyrosine phosphatase, receptor type, Q): located in, ISS; ISO
- Grxcr2 (glutaredoxin and cysteine rich domain containing 2): is active in, IBA | located in, IEA; ISO
- Clic5 (CLIC family member 5): located in, IDA PMID:24285636; ISO
- Triobp (TRIO and F-actin binding protein): located in, ISO
- Tprn (taperin): is active in, IBA | located in, ISS; IEA; ISO
- Pjvk (pejvakin): located in, IEA; ISO
- Rdx (radixin): located in, IEA; ISO
